autosomal recessive nonsyndromic deafness 98
Mus musculus, Alliance of Genome Resources disease annotations

An autosomal recessive nonsyndromic deafness that has material basis in mutation in the TSPEAR gene on chromosome 21q22.

Identifier: DOID:0110540
Synonyms: autosomal recessive deafness 98; autosomal recessive nonsyndromic hearing loss 98; DFNB98
Parent terms: is a autosomal recessive nonsyndromic deafness
Evidence codes: IEA electronic annotation

Associated genes (1):
- Tspear (thrombospondin type laminin G domain and EAR repeats): implicated via orthology, IEA based on TSPEAR (Hsa)
